# PMC5762897-41598 2017 18610 MOESM5 ESM.xlsx-MDA-MB-231 Versus SUM159-SUM159 Migratory Down-Regulated

Organism: Homo sapiens
Source: Enrichr library Rummagene signatures
Set type: gene sets mined from supplementary tables of open-access papers
Resource: https://rummagene.com/

Labelled down (815):
A4GALT, ABCA7, ABCA9, ABCC2, ABCG2, ABHD17C, ABLIM1, ABRACL, ACADVL, ACBD4, ACBD7, ACCS, ACSL5, ADAM8, ADAMTS1, ADAP1, ADCY9, ADD3, ADGRB2, ADGRE2, ADGRE5, ADGRL2, ADORA2B, AFAP1, AGT,
AHR, AIG1, AIM2, AIPL1, AKR1C1, AKR1C2, AKR1C3, AKR1C4, ALDH3A2, ALDH5A1, AMBP, ANGPT1, ANKRD54, ANTXR2, ANXA1, ANXA3, AOPEP, APBA2, APOBEC3B, APOBEC3D, APOBEC3F, APOBEC3G, APOBEC3H, APOC1, APOE,
APOL1, APOL2, APOL3, APOL4, AQP3, ARAF, ARHGAP25, ARHGAP27, ARHGAP28, ARHGAP29, ARHGAP6, ARHGEF16, ARHGEF4, ARIH1, ARL4C, ARNT2, ARTN, ASIC1, ASS1, ATF3, ATOH8, ATXN7L1, AVPI1, B2M, BACE2,
BAHCC1, BCAM, BCAN, BDNF, BHLHE41, BLVRB, BMP2, BRSK1, BST2, BTG2, BTG3, BTN2A1, BTN2A2, BTN2A3P, C1R, C1S, C2CD4C, C3, CA11, CABLES1, CACNG8, CADM1, CALB2, CARHSP1, CASD1,
CASP1, CASP4, CASP5, CAVIN2, CCDC22, CCL5, CD24, CD47, CD55, CD70, CD99L2, CDC42EP2, CDC42EP3, CDC42EP5, CDH15, CDH24, CDH3, CDH8, CDK15, CDK18, CDK20, CDKN1B, CEBPD, CELSR2, CELSR3,
CEMIP, CFAP251, CFAP300, CFH, CH25H, CHADL, CHEK2, CHPF, CHST7, CITED2, CKB, CLCA2, CLDN1, CLDN4, CLEC1A, CLEC2D, CLGN, CLIP4, CLSTN3, CLU, CMKLR1, CNRIP1, CNTNAP4, COL12A1, COL3A1,
COL4A5, COL4A6, COL5A2, COL5A3, COL6A1, COQ10A, CORO2A, COX6B2, CPE, CPNE4, CPT1A, CPZ, CRACR2B, CREG1, CRISPLD1, CSF1, CSRNP2, CTDSPL, CTIF, CTSC, CTSO, CTSS, CUEDC1, CUTA, CX3CL1,
CXADR, CXCL1, CXCL2, CXCL3, CXXC5, CYB561A3, CYB5A, CYP1A1, CYP2D6, CYP2D7, CYRIA, CYTIP, CYTL1, DAB2, DBP, DDAH1, DDR1, DDR2, DECR1, DENND5B, DHX58, DIO2, DIS3L, DKC1, DKK3,
DKKL1, DLL1, DLX1, DNAAF19, DNAJB9, DPYD, DRAM1, DTNA, DTX3, DUSP4, DUSP6, E2F2, EBF1, EBF4, ECH1, ECM1, EDIL3, EDNRA, EFNA1, EFNB1, EGFLAM, EHF, ELP2, ENO2, ENPP2,
EPAS1, EPHX4, EPSTI1, ERBB3, EREG, ERG, ERMP1, EXT1, EYA1, F11R, F2R, F2RL2, FAH, FAM111A, FAM174A, FAM89A, FAS, FAT4, FCMR, FCRLA, FER1L6, FGF21, FGF5, FGFBP1, FHIP2B,
FIBIN, FJX1, FNBP1, FOXF1, FOXO6, FTL, FUCA1, FZD4, FZD9, G6PD, GABRE, GALC, GALT, GAMT, GAS1, GAS7, GBP1, GBP2, GBP3, GCHFR, GDF15, GFRA1, GGT5, GGT7, GJC2,
GKAP1, GLRX, GMPR, GNAO1, GNG11, GPR108, GPR153, GPR37, GPR65, GPRC5A, GPRC5B, GPRC5C, GPX3, GPX4, GRAMD2B, GRHL1, GRK5, GSTM4, GTF2F2, GTF2H2, GTF2H2C, GTF2H2C_2, GUCY1A2, GXYLT2, GYPC,
H2AC4, H2AC8, HCK, HCN4, HDAC10, HES1, HEXIM1, HGF, HMGB3, HOOK2, HOXB7, HPSE, HS6ST1, HS6ST3, HSCB, HSF2, HSPA4L, HSPB6, HYCC1, ICAM1, ICOSLG, IDO1, IDUA, IER5L, IFI30,
IFI35, IFI44, IFI44L, IFIT1, IFIT1B, IFIT2, IFIT3, IFITM1, IFITM2, IFITM3, IFNGR1, IFT81, IFTAP, IGFBP2, IGFBP3, IGFBP6, IGSF8, IKBKE, IL11, IL1A, IL1B, IL1R1, IL24, IL6, IL6R,
IL6ST, IMPA2, IRF1, IRF2, IRS1, ISCA2, ISCU, ISG15, ISG20, ITGA7, ITGB2, ITGB8, ITPR1, JUND, KATNB1, KAZN, KCNAB2, KCND1, KCNE4, KCNIP2, KCTD12, KHSRP, KIAA1217, KIF27, KIFC2,
KITLG, KLHDC7B, KLHDC8B, KMT5C, KRT18, KRT5, KRT86, KSR1, KYNU, L1CAM, L3MBTL1, LAMA2, LAMA3, LAMA5, LAYN, LEFTY1, LGALS3BP, LGR4, LHFPL6, LHPP, LIF, LIN52, LOXL1, LPAR1, LPL,
LRATD2, LRIG1, LRP1, LRRC23, LRRC37A, LRRC37A2, LRRC37A3, LRRC37B, LRRC7, LSR, LY6E, LYPD3, LYPD6B, LYSMD2, LZTFL1, LZTS1, MAFF, MAGEA1, MAGEA10, MAGEA11, MAGEA12, MAGEA2, MAGEA2B, MAGEA3, MAGEA4,
MAGEA6, MAGEA8, MAGEA9, MAGEA9B, MAN2B2, MAP3K14, MAP3K5, MAP3K8, MAP7, MAPK10, MCOLN2, MCTP2, MEGF6, METTL27, MITF, MKX, MLXIPL, MPP7, MPZL2, MSC, MSTN, MSX1, MSX2, MUC1, MX1,
MX2, MZF1, N4BP3, NABP1, NAT1, NAT2, NCKAP5, NCOA7, NDUFB1, NEDD4L, NFE2L3, NGFR, NHS, NLRC5, NMI, NMT2, NNMT, NOTCH1, NOTCH3, NOXA1, NPAS2, NPL, NPTX1, NQO1, NR2F2,
NR3C2, NR4A2, NR6A1, NRCAM, NRG2, NRN1, NSMF, NTN1, NTN4, NTNG2, NTPCR, NUCB2, NUDT14, NUDT7, NUP210, NXN, NYAP2, OAS3, OASL, OBSL1, OLFML2A, OLR1, ORAI3, P2RX4, P2RX6,
P2RX7, PAG1, PAMR1, PARD3B, PARD6B, PARP10, PARP14, PCDH18, PCDH7, PCSK1, PCSK9, PDE1C, PDE4B, PDE4C, PDE4D, PDE7B, PDP1, PDZD2, PECAM1, PECR, PEG10, PER3, PGF, PGGHG, PHF21B,
PHKA2, PHLDA1, PIK3R3, PIM1, PISD, PKD2, PKDCC, PKP3, PLAAT3, PLAC1, PLAC8, PLAU, PLCG2, PLD1, PLEKHA4, PLEKHA6, PLEKHF1, PLEKHH3, PLK2, PLLP, PLOD2, PLPP3, PLSCR1, PLSCR4, PLXND1,
PMAIP1, PNMA2, POU2F2, POU5F1, POU5F1B, PPARGC1A, PPFIBP2, PPM1L, PPM1M, PPP1R12B, PPP1R3C, PPP1R9A, PRAG1, PRCP, PRICKLE3, PRKCE, PRKG1, PRSS23, PRXL2A, PSME1, PSRC1, PSTPIP2, PTGER4, PTGES, PTGFR,
PTGS2, PTN, PTPRC, PTPRG, PTPRU, PTX3, RAB26, RAB27A, RAB27B, RAB3D, RAB9A, RABGGTB, RALGPS2, RAP2B, RARRES2, RASSF5, RBBP8, RBCK1, RBM38, RCN1, RCOR2, REPIN1, REXO1, RGL1, RGS14,
RGS16, RGS18, RGS20, RGS3, RGS9, RHCE, RHD, RHEBL1, RHOBTB3, RHPN1, RIMS3, RIPOR3, RNASET2, RND3, RNF145, RNF170, RNF43, RPP25L, RRAD, RSAD2, RTP4, RUBCN, RUNX1T1, S100A8, S100A9,
S1PR2, SACK1H, SAMD12, SAMD9L, SBSPON, SCARA5, SCG2, SCP2, SEC11C, SEC31B, SECTM1, SELENBP1, SEMA3A, SEMA3C, SEMA3F, SEMA6A, SEMA6B, SEMA6D, SERPINA1, SERPINB1, SERPINF1, SERTAD4, SESN1, SGCE, SGSH,
SGSM2, SH2B2, SH3RF2, SH3YL1, SHFL, SHISA2, SHISA4, SIPA1L2, SLC1A1, SLC25A34, SLC27A1, SLC2A9, SLC39A8, SLC7A7, SLC8A1, SLC9A3, SLC9A9, SLIT2, SLPI, SMAD2, SMOC1, SMTNL1, SNAP25, SNCA, SNTB1,
SNX10, SNX18, SOCS3, SOD2, SOD3, SORCS2, SORL1, SOST, SOX13, SOX7, SOX9, SPATA13, SPINK4, SPIRE2, SPRED3, SPRY1, SPRY2, SPTLC3, SPTSSA, SRD5A3, SRGN, SRPX2, SSC4D, STAMBPL1, STAT2,
STC1, STING1, STN1, STX18, STX1B, STX3, SYNGAP1, SYT17, SYTL1, SYTL2, TAFA2, TAPBPL, TBC1D32, TBX2, TCEA2, TCEAL9, TCIM, TCN2, TEC, TENM1, TENM2, TENT5A, TENT5C, TEX30, TFAP2C,
TFPI, TFPI2, TGFA, TGFB2, TGFBR2, TGFBR3, TGIF1, THBS2, TIMP3, TLE2, TLE4, TLR3, TLR7, TM4SF1, TMEM119, TMEM130, TMEM156, TMEM158, TMEM178B, TMEM198, TMEM205, TMEM229B, TMEM40, TMEM67, TMSB4X,
TNFAIP2, TNFRSF11B, TNFRSF14, TNFRSF19, TNFRSF1B, TNFRSF9, TNFSF9, TNNT1, TP53, TP63, TPBG, TPCN1, TRAFD1, TRANK1, TRIB2, TRIM16, TRIM16L, TRIM2, TRIM37, TRIM56, TRIML2, TSKU, TSPAN11, TSPYL2, TTLL7,
TUB, TXNRD1, UBA7, UBB, UBE2L6, UGCG, USP43, UST, UXS1, VCAM1, VEGFA, VIPR1, VMAC, VSIR, VSNL1, VWA5A, WNT10A, WNT5A, WNT6, WWTR1, XIRP2, ZBTB12, ZC3H12A, ZC3HAV1, ZFPM2,
ZHX2, ZMAT4, ZNF251, ZNF354C, ZNF429, ZNF467, ZNF486, ZNF506, ZNF557, ZNF558, ZNF679, ZNF722, ZNF735, ZNRF2, ZP3

Study: PMC5762897
